# negative regulation of endocytosis

Organism: Arabidopsis thaliana
Source: Gene Ontology annotations
Aspect: biological process
Evidence codes: IDA direct assay; IMP mutant phenotype

Any process that stops, prevents, or reduces the frequency, rate or extent of endocytosis.

Genes annotated directly (2):
- AT4G12770 (Chaperone DnaJ-domain superfamily protein): acts upstream of or within, IDA PMID:29511054; IMP PMID:29511054
- AT4G12780 (Chaperone DnaJ-domain superfamily protein): acts upstream of or within, IDA PMID:29511054

Further genes annotated to more specific terms (3):
- AT1G21660 (Chaperone DnaJ-domain superfamily protein)
- AT4G36520 (Chaperone DnaJ-domain superfamily protein)
- AUL1 (auxin-like 1 protein)

Identifier: GO:0045806
Synonyms: down regulation of endocytosis; down-regulation of endocytosis; downregulation of endocytosis
Parent terms: is a regulation of endocytosis; is a negative regulation of transport; is a negative regulation of cellular component organization
Regulates: negatively regulates endocytosis
Child terms with annotated genes: negative regulation of receptor-mediated endocytosis (5)
